Organism: Saccharomyces cerevisiae S288C
Source: Saccharomyces Genome Database phenotype annotations (part 7 of 11)

Genes whose perturbation gives this phenotype, continued:
- GLC7: reduction of function, classical genetics PMID:18627629; conditional, classical genetics, permissive temperature (30°C), slow growth PMID:20483956; overexpression, classical genetics, slow growth at 30 and 33 deg C; partially suppressed by cdc48-3 PMID:20483956
- RPS14A: reduction of function, classical genetics, SC PMID:31036831; reduction of function, systematic mutation set, grape juice (50%) PMID:34663920
- RHB1: overexpression, systematic mutation set PMID:16455487
- CWP2: null, systematic mutation set, sulfur limitation, gene critical for growth in sulfur-limited medium PMID:40205732
- EKI1: null, systematic mutation set, nitrogen limitation, gene critical for growth in nitrogen-limited medium PMID:40205732
- PTK2: null, systematic mutation set, lignocellulosic wheat straw hydrolysate (WSH) PMID:25287021
- MRPL33: null, systematic mutation set, nitrogen limitation, gene critical for growth in nitrogen-limited medium PMID:40205732; null, systematic mutation set, sulfur limitation, gene critical for growth in sulfur-limited medium PMID:40205732
- ECM22: overexpression, systematic mutation set PMID:16455487; null, systematic mutation set, sulfur limitation, gene critical for growth in sulfur-limited medium PMID:40205732
- MCM10: overexpression, systematic mutation set PMID:16455487; reduction of function, classical genetics, severe growth defect PMID:27751725; reduction of function, classical genetics, severe growth defect PMID:28510759
- BDF1: null, classical genetics PMID:28068333; reduction of function, classical genetics PMID:28068333
- IKI1: null, classical genetics PMID:11296232; null, systematic mutation set, nitrogen limitation, gene critical for growth in nitrogen-limited medium PMID:40205732; null, systematic mutation set, sulfur limitation, gene critical for growth in sulfur-limited medium PMID:40205732
- YPR012W: null, systematic mutation set, sulfur limitation, gene critical for growth in sulfur-limited medium PMID:40205732
- SIP1: overexpression, classical genetics PMID:32571355
- FRE3: overexpression, systematic mutation set PMID:16455487; null, systematic mutation set, nitrogen limitation, gene critical for growth in nitrogen-limited medium PMID:40205732; null, systematic mutation set, sulfur limitation, gene critical for growth in sulfur-limited medium PMID:40205732
- YOR015W: null, systematic mutation set, nitrogen limitation, gene critical for growth in nitrogen-limited medium PMID:40205732
- BTN2: overexpression, systematic mutation set PMID:16455487; null, systematic mutation set, nitrogen limitation, gene critical for growth in nitrogen-limited medium PMID:40205732; null, systematic mutation set, sulfur limitation, gene critical for growth in sulfur-limited medium PMID:40205732
- PES4: overexpression, systematic mutation set PMID:16455487
- KRE5 (Kre5p): null, classical genetics PMID:2188106
- SLT2: null, systematic mutation set, sulfur limitation, gene critical for growth in sulfur-limited medium PMID:40205732
- COS12: null, systematic mutation set, nitrogen limitation, gene critical for growth in nitrogen-limited medium PMID:40205732
- GCY1: null, classical genetics, microaerobic conditions PMID:22979944; null, systematic mutation set, nitrogen limitation, gene critical for growth in nitrogen-limited medium PMID:40205732
- DBP1: overexpression, classical genetics PMID:21884706
- GCN5 (histone acetyltransferase GCN5): null, classical genetics, SC lacking ammonium sulfate | low nitrogen PMID:32832935
- DFG5: null, systematic mutation set, sulfur limitation, gene critical for growth in sulfur-limited medium PMID:40205732
- NCE102: null, systematic mutation set, sulfur limitation, gene critical for growth in sulfur-limited medium PMID:40205732
- FSH1: overexpression, classical genetics, growth reduced by approximately 60% relative to wt PMID:30776074; null, systematic mutation set, nitrogen limitation, gene critical for growth in nitrogen-limited medium PMID:40205732; null, systematic mutation set, sulfur limitation, gene critical for growth in sulfur-limited medium PMID:40205732
- VPS63: null, systematic mutation set, lignocellulosic wheat straw hydrolysate (WSH) PMID:25287021
- YPR084W: null, systematic mutation set, sulfur limitation, gene critical for growth in sulfur-limited medium PMID:40205732
- ELO3: overexpression, systematic mutation set PMID:16455487; null, classical genetics PMID:23325927; null, classical genetics, significant growth defect PMID:32212314; 2 more
- YOL014W: null, systematic mutation set, sulfur limitation, gene critical for growth in sulfur-limited medium PMID:40205732
- CWP1: null, systematic mutation set, sulfur limitation, gene critical for growth in sulfur-limited medium PMID:40205732
- YER066C-A: null, systematic mutation set, nitrogen limitation, gene critical for growth in nitrogen-limited medium PMID:40205732
- MMS4: null, systematic mutation set, nitrogen limitation, gene critical for growth in nitrogen-limited medium PMID:40205732
- RAI1: null, classical genetics PMID:10805743; null, classical genetics PMID:33139726; null, classical genetics, subtle growth defect at 30°C that is more easily detectable at room temperature PMID:39332835
- YPR148C: null, systematic mutation set, sulfur limitation, gene critical for growth in sulfur-limited medium PMID:40205732
- PGC1: null, systematic mutation set, nitrogen limitation, gene critical for growth in nitrogen-limited medium PMID:40205732
- FET3: null, homozygous diploid, systematic mutation set, low iron level in media PMID:14594803; null, systematic mutation set, lignocellulosic wheat straw hydrolysate (WSH) PMID:25287021
- YOL013W-B: null, systematic mutation set, sulfur limitation, gene critical for growth in sulfur-limited medium PMID:40205732
- SRO9: null, systematic mutation set, lignocellulosic wheat straw hydrolysate (WSH) PMID:25287021
- SKY1: null, systematic mutation set, sulfur limitation, gene critical for growth in sulfur-limited medium PMID:40205732
- AZF1: overexpression, systematic mutation set, class 1 gene, negatively impacts growth for strains containing two chromosomes, 2B (2-chromosome Boe PMID:39043187; null, systematic mutation set, nitrogen limitation, gene critical for growth in nitrogen-limited medium PMID:40205732
- LGE1: null, systematic mutation set, nitrogen limitation, gene critical for growth in nitrogen-limited medium PMID:40205732
- MRPL32: null, systematic mutation set, lignocellulosic wheat straw hydrolysate (WSH) PMID:25287021; null, systematic mutation set, nitrogen limitation, gene critical for growth in nitrogen-limited medium PMID:40205732
- ADD66: null, systematic mutation set, nitrogen limitation, gene critical for growth in nitrogen-limited medium PMID:40205732; null, systematic mutation set, sulfur limitation, gene critical for growth in sulfur-limited medium PMID:40205732
- GET3: null, systematic mutation set, nitrogen limitation, gene critical for growth in nitrogen-limited medium PMID:40205732; null, systematic mutation set, sulfur limitation, gene critical for growth in sulfur-limited medium PMID:40205732
- SEC24: overexpression, systematic mutation set PMID:16455487
- FLC2: overexpression, systematic mutation set PMID:16455487
- MUP1: null, systematic mutation set, nitrogen limitation, gene critical for growth in nitrogen-limited medium PMID:40205732
- DIS3 (exosome catalytic subunit DIS3): dominant negative, classical genetics, severe growth defect PMID:19060886; reduction of function, classical genetics, elevated temperature (37°C), modest growth defect PMID:19060886; reduction of function, classical genetics PMID:19060898; 2 more
- ADH6: null, systematic mutation set, nitrogen limitation, gene critical for growth in nitrogen-limited medium PMID:40205732; null, systematic mutation set, sulfur limitation, gene critical for growth in sulfur-limited medium PMID:40205732
- SNF11: null, systematic mutation set, sulfur limitation, gene critical for growth in sulfur-limited medium PMID:40205732
- HSP60: null, systematic mutation set, anaerobic conditions (YPD plus ergosterol and Tween-80 in th, heterozygous null mutants were sporulated, dissected, and incubated anaerobically to test growth of  PMID:16630279
- MTR4: dominant negative, classical genetics, wild type gene also present; mutant gene expressed from a galactose-inducible promoter; when express PMID:16449635
- YMR119W-A: null, systematic mutation set, nitrogen limitation, gene critical for growth in nitrogen-limited medium PMID:40205732
- YML108W: null, systematic mutation set, nitrogen limitation, gene critical for growth in nitrogen-limited medium PMID:40205732
- CAM1: null, systematic mutation set, nitrogen limitation, gene critical for growth in nitrogen-limited medium PMID:40205732
- PDR1: gain of function, classical genetics PMID:18469127
- BUD3: overexpression, systematic mutation set PMID:16455487
- YFR056C: null, systematic mutation set, nitrogen limitation, gene critical for growth in nitrogen-limited medium PMID:40205732; null, systematic mutation set, sulfur limitation, gene critical for growth in sulfur-limited medium PMID:40205732
- TRM3: null, systematic mutation set, sulfur limitation, gene critical for growth in sulfur-limited medium PMID:40205732
- ICT1: null, systematic mutation set, nitrogen limitation, gene critical for growth in nitrogen-limited medium PMID:40205732
- SIN4: null, systematic mutation set, lignocellulosic wheat straw hydrolysate (WSH) PMID:25287021
- OCA1: null, systematic mutation set, sulfur limitation, gene critical for growth in sulfur-limited medium PMID:40205732
- MDM12: reduction of function, classical genetics, glucose (2%) PMID:29279306
- TFB5: null, classical genetics PMID:15220919; null, systematic mutation set, sulfur limitation, gene critical for growth in sulfur-limited medium PMID:40205732
- NAT3: null, classical genetics, permissive temperature (30°C) PMID:10545125
- YPR003C: null, systematic mutation set, sulfur limitation, gene critical for growth in sulfur-limited medium PMID:40205732
- PSY4: null, systematic mutation set, nitrogen limitation, gene critical for growth in nitrogen-limited medium PMID:40205732
- CIA1: reduction of function, classical genetics PMID:17937914
- RNH1: null, systematic mutation set, sulfur limitation, gene critical for growth in sulfur-limited medium PMID:40205732
- ZUO1: null, classical genetics, doubling time increased from 90 min in wt cells to 144 min in the null mutant; partially suppressed  PMID:32764578; overexpression, systematic mutation set, class 3 gene, negatively impacts growth for strains with 16 chromosomes but not those containing two PMID:39043187
- SES1: overexpression, systematic mutation set PMID:16455487
- MIN4: null, systematic mutation set, nitrogen limitation, gene critical for growth in nitrogen-limited medium PMID:40205732; null, systematic mutation set, sulfur limitation, gene critical for growth in sulfur-limited medium PMID:40205732
- OXA1: overexpression, systematic mutation set PMID:16455487
- CDC48: overexpression, systematic mutation set PMID:16455487; conditional, classical genetics, permissive temperature (30°C), slow growth PMID:20483956; repressible, classical genetics PMID:21190544
- YFL040W: overexpression, systematic mutation set PMID:16455487
- RTC3: null, systematic mutation set, lignocellulosic wheat straw hydrolysate (WSH) PMID:25287021
- FSH2: overexpression, classical genetics, growth reduced by approximately 60% relative to wt PMID:30776074; null, systematic mutation set, sulfur limitation, gene critical for growth in sulfur-limited medium PMID:40205732
- GCV2: null, systematic mutation set, sulfur limitation, gene critical for growth in sulfur-limited medium PMID:40205732
- SAS10: overexpression, systematic mutation set PMID:16455487
- RPS18B: null, systematic mutation set, nitrogen limitation, gene critical for growth in nitrogen-limited medium PMID:40205732; null, systematic mutation set, sulfur limitation, gene critical for growth in sulfur-limited medium PMID:40205732
- BIO5: null, systematic mutation set, sulfur limitation, gene critical for growth in sulfur-limited medium PMID:40205732
- VPS73: null, systematic mutation set, nitrogen limitation, gene critical for growth in nitrogen-limited medium PMID:40205732
- LIP1 (sphingosine N-acyltransferase subunit LIP1): null, classical genetics PMID:15692566
- MDM10: null, classical genetics, very slow growth in complete glucose media PMID:12454062
- SLK19 (Slk19p): null, systematic mutation set, nitrogen limitation, gene critical for growth in nitrogen-limited medium PMID:40205732
- GEA1: null, systematic mutation set, sulfur limitation, gene critical for growth in sulfur-limited medium PMID:40205732
- YCR049C: overexpression, systematic mutation set PMID:16455487; null, systematic mutation set, nitrogen limitation, gene critical for growth in nitrogen-limited medium PMID:40205732
- YML057C-A: null, systematic mutation set, nitrogen limitation, gene critical for growth in nitrogen-limited medium PMID:40205732; null, systematic mutation set, sulfur limitation, gene critical for growth in sulfur-limited medium PMID:40205732
- MRP13: null, systematic mutation set, nitrogen limitation, gene critical for growth in nitrogen-limited medium PMID:40205732
- YGP1: null, systematic mutation set, sulfur limitation, gene critical for growth in sulfur-limited medium PMID:40205732
- YSH1: overexpression, systematic mutation set PMID:16455487; conditional, classical genetics PMID:19324962
- SCP1: null, systematic mutation set, sulfur limitation, gene critical for growth in sulfur-limited medium PMID:40205732
- HUB1: null, classical genetics PMID:14608371
- OSH7: null, systematic mutation set, nitrogen limitation, gene critical for growth in nitrogen-limited medium PMID:40205732
- LAM4: null, systematic mutation set, nitrogen limitation, gene critical for growth in nitrogen-limited medium PMID:40205732; null, systematic mutation set, sulfur limitation, gene critical for growth in sulfur-limited medium PMID:40205732
- SSK2: overexpression, systematic mutation set PMID:16455487; null, systematic mutation set, nitrogen limitation, gene critical for growth in nitrogen-limited medium PMID:40205732; null, systematic mutation set, sulfur limitation, gene critical for growth in sulfur-limited medium PMID:40205732
- COQ5: null, systematic mutation set, nitrogen limitation, gene critical for growth in nitrogen-limited medium PMID:40205732
- TIM54: null, classical genetics, YPD PMID:28814504
- RPS21A (40S ribosomal protein eS21 RPS21A): null, systematic mutation set, nitrogen limitation, gene critical for growth in nitrogen-limited medium PMID:40205732
- UTP23: unspecified, classical genetics PMID:24152547; overexpression, systematic mutation set, class 3 gene, negatively impacts growth for strains with 16 chromosomes but not those containing two PMID:39043187
- MDH3: null, systematic mutation set, nitrogen limitation, gene critical for growth in nitrogen-limited medium PMID:40205732
- FUI1: overexpression, systematic mutation set PMID:16455487
- MNP1: overexpression, systematic mutation set PMID:16455487
- MPC1 (pyruvate transporter MPC1): overexpression, systematic mutation set PMID:16455487
- NCP1: null, classical genetics PMID:17895367
- GTR2: overexpression, systematic mutation set PMID:16455487
- RPL1B: null, systematic mutation set, lignocellulosic wheat straw hydrolysate (WSH) PMID:25287021; null, classical genetics, YEPD, slow growth on rich media PMID:39519106
- RPP0: repressible, classical genetics PMID:8195220
- GCN2: null, systematic mutation set, lignocellulosic wheat straw hydrolysate (WSH) PMID:25287021; overexpression, classical genetics, overexpression of a constitutively active allele of GCN2 results in slow growth (slg-) PMID:38440860
- BUD6 (formin-mediated actin nucleation enhancer): null, classical genetics, permissive temperature (25°C), slight decrease in growth and heterogeneity in colony size; more severe in homozygous diploids PMID:9247651; null, classical genetics, permissive temperature (30°C), decrease in growth, heterogeneity in colony size and increased inviability; more severe in homozygou PMID:9247651; null, classical genetics PMID:23671312
- BAP2: overexpression, systematic mutation set PMID:16455487
- LEU1: overexpression, systematic mutation set PMID:16455487
- NOG2: dominant negative, classical genetics, severe growth defect PMID:24240281
- SNC2: null, systematic mutation set, lignocellulosic wheat straw hydrolysate (WSH) PMID:25287021; null, systematic mutation set, nitrogen limitation, gene critical for growth in nitrogen-limited medium PMID:40205732; null, systematic mutation set, sulfur limitation, gene critical for growth in sulfur-limited medium PMID:40205732
- YMR196W: null, systematic mutation set, nitrogen limitation, gene critical for growth in nitrogen-limited medium PMID:40205732; null, systematic mutation set, sulfur limitation, gene critical for growth in sulfur-limited medium PMID:40205732
- MIC27: overexpression, systematic mutation set PMID:16455487
- MRPS12: null, systematic mutation set, nitrogen limitation, gene critical for growth in nitrogen-limited medium PMID:40205732; null, systematic mutation set, sulfur limitation, gene critical for growth in sulfur-limited medium PMID:40205732
- TTI1: overexpression, systematic mutation set PMID:16455487
- SFT1: conditional, classical genetics, non-permissive (36°C) PMID:31883188
- TYW3: null, systematic mutation set, nitrogen limitation, gene critical for growth in nitrogen-limited medium PMID:40205732
- BDP1: conditional, classical genetics, permissive temperature (30°C) PMID:11971960
- RPL42B (60S ribosomal protein eL42 RPL42B): null, systematic mutation set, lignocellulosic wheat straw hydrolysate (WSH) PMID:25287021
- MIP1: reduction of function, classical genetics PMID:26077851
- YML003W: null, systematic mutation set, sulfur limitation, gene critical for growth in sulfur-limited medium PMID:40205732
- MSM1: null, systematic mutation set, nitrogen limitation, gene critical for growth in nitrogen-limited medium PMID:40205732
- RSC30: overexpression, systematic mutation set PMID:16455487
- YKL162C: null, systematic mutation set, sulfur limitation, gene critical for growth in sulfur-limited medium PMID:40205732
- PTM1: overexpression, systematic mutation set PMID:16455487
- SDS22: reduction of function, classical genetics PMID:23275890
- GOS1: overexpression, systematic mutation set PMID:16455487
- PPM1: null, classical genetics PMID:11060018
- VAC7: null, large-scale survey, slow growth at 16, 28 and 36 deg C PMID:10407277; null, systematic mutation set, nitrogen limitation, gene critical for growth in nitrogen-limited medium PMID:40205732; null, systematic mutation set, sulfur limitation, gene critical for growth in sulfur-limited medium PMID:40205732
- FOX2: null, systematic mutation set, nitrogen limitation, gene critical for growth in nitrogen-limited medium PMID:40205732; null, systematic mutation set, sulfur limitation, gene critical for growth in sulfur-limited medium PMID:40205732
- LIA1: null, systematic mutation set, sulfur limitation, gene critical for growth in sulfur-limited medium PMID:40205732
- YIM2: null, systematic mutation set, nitrogen limitation, gene critical for growth in nitrogen-limited medium PMID:40205732
- SDD2: overexpression, systematic mutation set PMID:16455487
- EFM3: null, systematic mutation set, sulfur limitation, gene critical for growth in sulfur-limited medium PMID:40205732
- EMA35 (Ema35p): overexpression, systematic mutation set PMID:16455487
- YML090W: null, systematic mutation set, sulfur limitation, gene critical for growth in sulfur-limited medium PMID:40205732
- KGD2 (dihydrolipoyl transsuccinylase): overexpression, systematic mutation set PMID:16455487
- EXO84 (exocyst subunit EXO84): overexpression, systematic mutation set PMID:16455487
- SOL3: null, systematic mutation set, sulfur limitation, gene critical for growth in sulfur-limited medium PMID:40205732
- YMR187C: null, systematic mutation set, nitrogen limitation, gene critical for growth in nitrogen-limited medium PMID:40205732; null, systematic mutation set, sulfur limitation, gene critical for growth in sulfur-limited medium PMID:40205732
- MDM30: overexpression, systematic mutation set PMID:16455487; null, systematic mutation set, nitrogen limitation, gene critical for growth in nitrogen-limited medium PMID:40205732; null, systematic mutation set, sulfur limitation, gene critical for growth in sulfur-limited medium PMID:40205732
- NDC1: overexpression, systematic mutation set PMID:16455487; overexpression, classical genetics, significant growth defects at both 30 and 37°C, that can be attributed to the C-terminal region PMID:37154843; overexpression, classical genetics, significant growth defects at both 30 and 37°C PMID:37154843; 2 more
- YDL068W: null, systematic mutation set, lignocellulosic wheat straw hydrolysate (WSH) PMID:25287021
- APC9: overexpression, systematic mutation set PMID:16455487; null, systematic mutation set, nitrogen limitation, gene critical for growth in nitrogen-limited medium PMID:40205732
- NSE5: null, systematic mutation set, anaerobic conditions (YPD plus ergosterol and Tween-80 in th, heterozygous null mutants were sporulated, dissected, and incubated anaerobically to test growth of  PMID:16630279
- ATX1: null, systematic mutation set, nitrogen limitation, gene critical for growth in nitrogen-limited medium PMID:40205732
- GPH1: null, systematic mutation set, lignocellulosic wheat straw hydrolysate (WSH) PMID:25287021; null, systematic mutation set, sulfur limitation, gene critical for growth in sulfur-limited medium PMID:40205732
- SRO7: overexpression, systematic mutation set PMID:16455487
- RRS1: conditional, classical genetics, permissive temperature (25°C) PMID:26122634
- YBR137W: null, systematic mutation set, nitrogen limitation, gene critical for growth in nitrogen-limited medium PMID:40205732
- VID27: null, systematic mutation set, nitrogen limitation, gene critical for growth in nitrogen-limited medium PMID:40205732
- HIS7: null, systematic mutation set, lignocellulosic wheat straw hydrolysate (WSH) PMID:25287021
- BUL1 (ubiquitin-ubiquitin ligase BUL1): null, systematic mutation set, sulfur limitation, gene critical for growth in sulfur-limited medium PMID:40205732
- SIP2: overexpression, classical genetics PMID:32571355; null, systematic mutation set, sulfur limitation, gene critical for growth in sulfur-limited medium PMID:40205732
- PCH2 (Pch2p): null, systematic mutation set, nitrogen limitation, gene critical for growth in nitrogen-limited medium PMID:40205732; null, systematic mutation set, sulfur limitation, gene critical for growth in sulfur-limited medium PMID:40205732
- YGR139W: overexpression, systematic mutation set PMID:16455487; null, systematic mutation set, sulfur limitation, gene critical for growth in sulfur-limited medium PMID:40205732
- NOG1 (putative GTPase NOG1): reduction of function, classical genetics PMID:17443350; unspecified, classical genetics, N-terminus epitope tagged with HA PMID:17443350
- SIP3: null, systematic mutation set, lignocellulosic wheat straw hydrolysate (WSH) PMID:25287021; null, systematic mutation set, nitrogen limitation, gene critical for growth in nitrogen-limited medium PMID:40205732
- YDL129W: overexpression, systematic mutation set PMID:16455487
- GAL83: overexpression, systematic mutation set PMID:16455487; overexpression, classical genetics PMID:32571355
- ATP7 (F1F0 ATP synthase subunit d): null, systematic mutation set, nitrogen limitation, gene critical for growth in nitrogen-limited medium PMID:40205732
- YGR018C: null, systematic mutation set, sulfur limitation, gene critical for growth in sulfur-limited medium PMID:40205732
- FLO11: null, classical genetics, YM minimal media PMID:32299824
- YHR033W: overexpression, systematic mutation set PMID:16455487; null, systematic mutation set, sulfur limitation, gene critical for growth in sulfur-limited medium PMID:40205732
- SLX5: null, systematic mutation set, nitrogen limitation, gene critical for growth in nitrogen-limited medium PMID:40205732
- MTQ1 (S-adenosylmethionine-dependent methyltransferase): null, systematic mutation set, nitrogen limitation, gene critical for growth in nitrogen-limited medium PMID:40205732; null, systematic mutation set, sulfur limitation, gene critical for growth in sulfur-limited medium PMID:40205732
- TFB2: unspecified, classical genetics PMID:9235928
- NDE1 (NADH-ubiquinone reductase (H(+)-translocating) NDE1): overexpression, systematic mutation set PMID:16455487; null, systematic mutation set, lignocellulosic wheat straw hydrolysate (WSH) PMID:25287021
- MCM5: conditional, classical genetics, grows poorly at all temperatures PMID:10834843
- BAT1: null, classical genetics PMID:32776205; null, classical genetics, minimal, slow growth on minimal media; supplementation with branched-chain amino acids, especially valine, su PMID:37497662
- SLM5: null, systematic mutation set, lignocellulosic wheat straw hydrolysate (WSH) PMID:25287021
- SUA5: null, systematic mutation set, anaerobic conditions (YPD plus ergosterol and Tween-80 in th, heterozygous null mutants were sporulated, dissected, and incubated anaerobically to test growth of  PMID:16630279
- INP53: null, systematic mutation set, nitrogen limitation, gene critical for growth in nitrogen-limited medium PMID:40205732
- YPT31: overexpression, systematic mutation set PMID:16455487
- HMT1: null, systematic mutation set, nitrogen limitation, gene critical for growth in nitrogen-limited medium PMID:40205732; null, systematic mutation set, sulfur limitation, gene critical for growth in sulfur-limited medium PMID:40205732
- YGR079W: overexpression, systematic mutation set PMID:16455487; null, systematic mutation set, nitrogen limitation, gene critical for growth in nitrogen-limited medium PMID:40205732
- ATX2: overexpression, systematic mutation set PMID:16455487
- FIS1: overexpression, systematic mutation set PMID:16455487
- BNI1: null, classical genetics PMID:23671312
- TRI1: null, systematic mutation set, sulfur limitation, gene critical for growth in sulfur-limited medium PMID:40205732
- SWH1: null, classical genetics, YEPD PMID:8017104
- XRS2: null, systematic mutation set, lignocellulosic wheat straw hydrolysate (WSH) PMID:25287021
- UBR2: null, systematic mutation set, sulfur limitation, gene critical for growth in sulfur-limited medium PMID:40205732
- YJL028W: null, systematic mutation set, sulfur limitation, gene critical for growth in sulfur-limited medium PMID:40205732
- AMD1: reduction of function, classical genetics PMID:23911318
- TOS7: overexpression, systematic mutation set PMID:16455487; null, systematic mutation set, nitrogen limitation, gene critical for growth in nitrogen-limited medium PMID:40205732; null, systematic mutation set, sulfur limitation, gene critical for growth in sulfur-limited medium PMID:40205732
- GRS1: reduction of function, classical genetics PMID:25168514
- YML094C-A: null, systematic mutation set, nitrogen limitation, gene critical for growth in nitrogen-limited medium PMID:40205732; null, systematic mutation set, sulfur limitation, gene critical for growth in sulfur-limited medium PMID:40205732
- EFM6: null, systematic mutation set, nitrogen limitation, gene critical for growth in nitrogen-limited medium PMID:40205732
- PRP16: conditional, classical genetics PMID:16103217
- PIB2: overexpression, systematic mutation set PMID:16455487
- YDR246W-A (uncharacterized protein): null, systematic mutation set, sulfur limitation, gene critical for growth in sulfur-limited medium PMID:40205732
- CKI1: null, systematic mutation set, nitrogen limitation, gene critical for growth in nitrogen-limited medium PMID:40205732
- RPL40A: null, classical genetics, mild growth defect PMID:22995916
- DAN4: null, systematic mutation set, nitrogen limitation, gene critical for growth in nitrogen-limited medium PMID:40205732
- COX20: null, systematic mutation set, nitrogen limitation, gene critical for growth in nitrogen-limited medium PMID:40205732
- SWT21: null, systematic mutation set, nitrogen limitation, gene critical for growth in nitrogen-limited medium PMID:40205732; null, systematic mutation set, sulfur limitation, gene critical for growth in sulfur-limited medium PMID:40205732
- DSS1: null, systematic mutation set, nitrogen limitation, gene critical for growth in nitrogen-limited medium PMID:40205732
- UBP11: overexpression, systematic mutation set PMID:16455487; overexpression, classical genetics PMID:30207830
- YOR376W-A: null, systematic mutation set, nitrogen limitation, gene critical for growth in nitrogen-limited medium PMID:40205732
- BFR2: overexpression, systematic mutation set PMID:16455487
- YDR157W: null, systematic mutation set, sulfur limitation, gene critical for growth in sulfur-limited medium PMID:40205732
- ATG22: null, classical genetics PMID:31890026
- BOS1: reduction of function, classical genetics PMID:28982678
- SCH9: null, classical genetics, reduced growth relative to wt; rapidly accumulates spontaneous suppressor mutations; similar results PMID:33901283; reduction of function, systematic mutation set, grape juice (50%) PMID:34663920; null, classical genetics, YPD PMID:34695378; 1 more
- COQ10: null, systematic mutation set, nitrogen limitation, gene critical for growth in nitrogen-limited medium PMID:40205732
- GYP6: null, systematic mutation set, sulfur limitation, gene critical for growth in sulfur-limited medium PMID:40205732
- YLR297W: null, systematic mutation set, sulfur limitation, gene critical for growth in sulfur-limited medium PMID:40205732
- YNL203C: overexpression, systematic mutation set PMID:16455487; null, systematic mutation set, nitrogen limitation, gene critical for growth in nitrogen-limited medium PMID:40205732
- CFF1: null, systematic mutation set, nitrogen limitation, gene critical for growth in nitrogen-limited medium PMID:40205732; null, systematic mutation set, sulfur limitation, gene critical for growth in sulfur-limited medium PMID:40205732

Phenotype: vegetative growth: decreased
Growth under standard culture conditions (liquid or solid media).
Child terms with annotated genes: vegetative growth: decreased (glucose) (1); vegetative growth: decreased (5-hydroxymethylfurfural | acetic acid | furfural) (214); vegetative growth: decreased (phenylalanine) (1); vegetative growth: decreased (D-glucose) (1); vegetative growth: decreased (paraquat) (1); vegetative growth: decreased (iron(2+) sulfate) (1); vegetative growth: decreased (tyrosine) (1); vegetative growth: decreased (sirolimus) (2); vegetative growth: decreased (sodium chloride) (2); vegetative growth: decreased (D-serine) (1); vegetative growth: decreased (lithium chloride) (1); vegetative growth: decreased (6-azauracil) (1); vegetative growth: decreased (cadmium(2+)) (1); vegetative growth: decreased (thiamine(1+)) (1); vegetative growth: decreased (zinc dichloride) (2); vegetative growth: decreased (oleate) (1)
